Organism: Macaca mulatta
Source: Gene Ontology annotations
Aspect: molecular function
Evidence codes: IEA electronic annotation

Genes annotated directly (1):
- INPP4B (inositol polyphosphate-4-phosphatase type II B): enables, IEA

Further genes annotated to more specific terms (22):
FIG4 INPP4A INPP5B INPP5E INPP5J INPP5K MTM1 MTMR1 MTMR14 MTMR2 MTMR3 MTMR4 MTMR6 MTMR7 MTMR8 OCRL PIP4P1 PIP4P2 PTEN PTPRQ SYNJ1 SYNJ2

GO term: phosphatidylinositol bisphosphate phosphatase activity
Catalysis of the reaction: 1-phosphatidyl-1D-myo-inositol bisphosphate + H2O = phosphatidylinositol phosphate + phosphate.
Identifier: GO:0034593
Synonyms: phosphatidyl-inositol-bisphosphate phosphatase activity
Parent terms: is a phosphatidylinositol phosphate phosphatase activity
Child terms with annotated genes: phosphatidylinositol-3,4-bisphosphate phosphatase activity (3); phosphatidylinositol-3,5-bisphosphate phosphatase activity (13); phosphatidylinositol-4,5-bisphosphate phosphatase activity (9)
